microtubule motor activity (GO:0003777)
Mus musculus, miEAA, GO Annotations indirect mature

microRNAs (67):
mmu-let-7b-5p mmu-miR-105 mmu-miR-10a-5p mmu-miR-10b-5p mmu-miR-1195 mmu-miR-1199-5p mmu-miR-124-3p mmu-miR-129-5p mmu-miR-136-5p mmu-miR-149-5p mmu-miR-150-5p mmu-miR-15a-5p mmu-miR-17-5p mmu-miR-181a-5p mmu-miR-190a-5p mmu-miR-1934-5p mmu-miR-193a-3p mmu-miR-193b-3p mmu-miR-1955-5p mmu-miR-1971 mmu-miR-1981-5p mmu-miR-19b-3p mmu-miR-223-3p mmu-miR-24-3p mmu-miR-26a-5p
mmu-miR-290a-5p mmu-miR-291a-3p mmu-miR-292a-5p mmu-miR-294-3p mmu-miR-295-3p mmu-miR-297a-5p mmu-miR-298-5p mmu-miR-301b-3p mmu-miR-302a-3p mmu-miR-302b-3p mmu-miR-302d-3p mmu-miR-3073a-5p mmu-miR-3082-5p mmu-miR-3089-5p mmu-miR-3090-3p mmu-miR-30e-5p mmu-miR-3110-5p mmu-miR-324-3p mmu-miR-339-5p mmu-miR-340-5p mmu-miR-343 mmu-miR-3473b mmu-miR-34b-5p mmu-miR-362-5p mmu-miR-378a-3p
mmu-miR-425-5p mmu-miR-466m-3p mmu-miR-466o-3p mmu-miR-504-5p mmu-miR-5101 mmu-miR-5123 mmu-miR-5125 mmu-miR-5127 mmu-miR-546 mmu-miR-669f-3p mmu-miR-703 mmu-miR-706 mmu-miR-709 mmu-miR-758-3p mmu-miR-7b-5p mmu-miR-876-5p mmu-miR-9-5p
